Disease: Bardet-Biedl syndrome
Species: Mus musculus
Database: Alliance of Genome Resources disease annotations
Description: A syndrome that results from mutations in multiple BBS genes affecting cellular cilia structure or function (ciliopathy) resulting in variable presentation and characterized principally by obesity, retinitis pigmentosa, vision loss, polydactyly, mental retardation, hypogonadism, and renal failure in some cases.
Identifier: DOID:1935
Parent terms: is a autosomal recessive disease; is a ciliopathy; is a hypothalamic disease; is a syndrome
Child terms with annotated genes: Bardet-Biedl syndrome 20 (1); Bardet-Biedl syndrome 21 (1); Bardet-Biedl syndrome 22 (1); Bardet-Biedl syndrome 1 (3); Bardet-Biedl syndrome 2 (1); Bardet-Biedl syndrome 3 (1); Bardet-Biedl syndrome 4 (1); Bardet-Biedl syndrome 5 (1); Bardet-Biedl syndrome 6 (1); Bardet-Biedl syndrome 7 (1); Bardet-Biedl syndrome 8 (1); Bardet-Biedl syndrome 9 (1); Bardet-Biedl syndrome 10 (2); Bardet-Biedl syndrome 11 (1); Bardet-Biedl syndrome 12 (1); Bardet-Biedl syndrome 13 (1); Bardet-Biedl syndrome 14 (2); Bardet-Biedl syndrome 15 (1); Bardet-Biedl syndrome 16 (1); Bardet-Biedl syndrome 17 (1); Bardet-Biedl syndrome 18 (1); Bardet-Biedl syndrome 19 (1)
Evidence codes: IEA electronic annotation; TAS traceable author statement

Associated genes (18):
- Bbs9 (Bardet-Biedl syndrome 9): implicated via orthology, IEA based on BBS9 (Hsa), bbs-9 (Cel)
- Mkks (McKusick-Kaufman syndrome): implicated via orthology, IEA based on MKKS (Hsa)
- Scaper (S phase cyclin A-associated protein in the ER): implicated via orthology, IEA based on ssp3 (Dme)
- Bbs1 (Bardet-Biedl syndrome 1): implicated via orthology, IEA based on BBS1 (Hsa), bbs-1 (Cel), bbs1 (Dre)
- Bbs5 (Bardet-Biedl syndrome 5): implicated via orthology, IEA based on BBS5 (Hsa), bbs-5 (Cel)
- Bbs7 (Bardet-Biedl syndrome 7): implicated via orthology, IEA based on BBS7 (Hsa), osm-12 (Cel)
- Bbs10 (Bardet-Biedl syndrome 10): implicated via orthology, IEA based on BBS10 (Hsa)
- Trim32 (tripartite motif-containing 32): implicated via orthology, IEA based on TRIM32 (Hsa)
- Arl6 (ADP-ribosylation factor-like 6): implicated via orthology, IEA based on ARL6 (Hsa), arl-6 (Cel)
- Mks1 (MKS transition zone complex subunit 1): implicated via orthology, IEA based on MKS1 (Hsa)
- Bbs4 (Bardet-Biedl syndrome 4): implicated via orthology, IEA based on bbs-4 (Cel), bbs4 (Dre)
- Tmem67 (transmembrane protein 67): implicated via orthology, IEA based on TMEM67 (Hsa)
- Bbs2 (Bardet-Biedl syndrome 2): implicated via orthology, IEA based on BBS2 (Hsa), bbs-2 (Cel), bbs2 (Dre)
- Cep131 (centrosomal protein 131): implicated via orthology, IEA based on cep131 (Dre)
- Nphp1 (nephronophthisis 1 (juvenile) homolog (human)): implicated via orthology, IEA based on NPHP1 (Hsa)
- Ccdc28b (coiled coil domain containing 28B): implicated via orthology, IEA based on CCDC28B (Hsa)
- Ttc8 (tetratricopeptide repeat domain 8): implicated via orthology, IEA based on TTC8 (Hsa); IEA based on bbs-8 (Cel)
- Tbc1d32 (TBC1 domain family, member 32): implicated, TAS (Tbc1d32<b2b2284Clo>)

Further genes annotated to more specific terms (11):
Bbs12, Ift27, Wdpcp, Ift172, Cep290, Cfap418, Lztfl1, Ift74, Bbip1, Sdccag8, Cct5
